EGR2 (early growth response 2)
Homo sapiens, ChEA3 tissue library, muscle

Content: genes co-expressed with the factor in samples of this tissue

Co-expressed genes (300):
PROK1, IGFL2, SPINK6, KRT16, KRT6C, SH2D2A, KRT6B, CCDC184, KANK4, LAMP5, DKK2, CMKLR1, KRT6A, TMEM215, CILP2, AQP1, F3, KRT14, ODAPH, KRT17, ZBED2, SPRR2D, SERPINB5, SFN, TDO2,
NPW, GJB2, TMPRSS11E, SERPINB3, PITX1, NKD2, ANO1, KRT84, PDPN, GPX5, SERPINB13, SPRR1B, HSP90AA4P, CTRB2, KRT16P4, RCVRN, COL17A1, PTHLH, STRA6, ARHGEF19, CTHRC1, KLK12, NOS2P1, NECTIN4, GJB6,
SLITRK6, PKP3, GARIN5B, SMYD3, STXBP6, IER2, GOLGA2P4, TTC21A, DLK1, TYMP, KRT16P5, RARB, GNAI1, SPRR1A, GJB3, MINAR1, DUSP2, BICDL2, RP11-263F14.3, SPRR2E, LINGO2, CHRDL2, TENM3, BAIAP2L1, CSRNP1,
RP11-342M1.6, KRT16P6, RP4-730D4.1, AGPAT4, LRRC32, GPR87, RPL23A, KRT19P2, EGR3, ARHGEF3, SMAD7, DSC1, CLDN17, DSG3, CNFN, DYNLT4, OR7K1P, RGS1, NFKBIZ, PTK7, CCDC166, SLC17A9, RP1-131F15.2, KRT16P1, WFDC1,
RP11-3L10.2, EGFL6, RABGGTB, TCAF1P1, ASTL, MXRA5, LGALS9C, DUOXA1, LGALS9B, SNHG32, DIO3, JUNB, PPM1N, CLDN4, GHSR, RP11-282M24.1, CDKL1, RP11-10G15.4, GADD45B, RPL3, ST8SIA4, GJB5, AC068135.1, RP11-423F24.3, HINT3,
MUCL1, KRT16P3, RP1-47A17.1, PABPC4L, ENPP1, CDH11, EGR4, KRT16P2, SPINT1, NRBF2P4, SPINK5, MICAL2, LAMC3, KRT18P11, RP4-668E10.3, TAF1D, C19orf48P, ZNF75A, IRF6, SOWAHB, LUM, GPR152, LYPD3, GAS7, MANSC4,
KCTD10P1, CREB3L1, ALOX12B, GRM8, FAHD2P1, RP11-91J3.1, VTN, PCDHA14, IGFL3, DSG1, HMGN1P17, ZNF597, SOX15, SCGB1C1, PRLR, KB-1592A4.16, PSMC1P4, MLC1, GAMTP2, DENND2B, FCN2, SCAND3, RP11-342F17.1, GRIN2D, RP3-377O6.2,
GALNT3, VTI1BP4, RP4-799G3.1, IER3, GS1-124K5.9, MFAP2, CST6, RP3-323K23.3, CCNL1, FLT1, AP000860.2, PCNX2, ANXA8, PRDX4, ARL4A, GBP1P1, TRIM29, SLC49A3, SLAMF8, MXRA5Y, SPRR3, RP11-375N15.1, FOS, RP4-639J15.2, NOP56,
C20orf173, KDF1, CCN1, RP11-413E6.2, TGFBR1, LCN9, DUSP1, TENT5A, RHOV, RP11-1012A1.4, LEMD1, RP11-275A14.1, COL6A4P2, PCDH10, OPN1SW, CTD-2244C20.1, CXCL14, RP11-263I1.1, OR7E91P, XXBAC-B562F10.12, RSPO2, JAK3, PCDH19, RP11-507K12.1, SPRR2B,
YWHAEP3, EGR1, SLC35A2, PGAM3P, KLK14, LZTS1, PRRX2, FRMD6, CSKMT, P3H1, LAMB3, SSR1, SOX5, GABRQ, COL8A2, SPCS2P3, SLC2A13P1, CHRM4, RP11-1259L22.2, CDKN2B, SOWAHC, SNAI2, COL20A1, MRPL22P1, RP11-484D4.3,
LEF1, LIMK2, EIF4A2, RP11-432N13.2, CRLF1, PITX2, RNF225, MAGED4, TBX3, CDKN1C, EGFLAM, CTD-2266L18.1, AC092013.1, KRT18P67, TSKU, TM9SF2, TMC5, ROBO2, RP11-204C16.4, PAPSS1, MEST, TAFA5, IGKV1OR9-1, RP3-461F17.2, TNFRSF18,
GNL3, MAGEH1, ELOVL2, RP11-546B8.6, RPL31P47, LY6G6C, CALB2, RPL21, ITGB4, RP11-533K9.3, DCUN1D3, LOXL3, SIAE, COMP, TBC1D10A, EVA1A, BLZF2P, RCN3, GARIN4, CCDC74BP1, KCNA3, TMEM87B, TMEM107, KCNK12, WNT10A
